Nelfe (negative elongation factor complex member E, Rdbp) (part 2 of 3)
Mus musculus, TFLink, small- and large-scale evidence

Targets, continued:
Mpp1, E130208F15Rik, Hscb, Dnah17, Tedc1, Btg3, E2f7, Tmem170, Fcor, Os9, Trappc2b, Taf12, Btf3, 4930519P11Rik, Pigl, Acy1, Hnrnpdl, Sec23a, Atg16l2, Slk, Lsm4, Cdc42ep4, Glod4, Rhoq, Six5,
Mtap, Abcc5, Mcrip1, Slbp, Foxa3, Trmt10b, Dock2, Zfp235, Mpv17l2, Cox8a, Catspere2, Anp32b, Trak2, Fli1, Galt, Dhx29, Parvg, Plcl1, Arhgap30, Mrpl53, Rhox13, Cntd1, Agpat2, Samsn1, Rnf24,
Kiaa0100, Melk, Pdzd8, Klf9, Tmem62, Dtnbp1, Ubxn7, Stx3, Ndufc1, R3hdm1, Gfer, Aagab, Hacl2, Fbxl20, Kctd5, Atg9b, Dcaf12, Polr1d, Necap1, Mitf, Egln2, Fhl4, Psmd8, Hars2, Smad6,
Vhl, Grina, Poc5, Plpp5, Dcun1d2, Tarm1, Ubxn2a, Smpd1, Snx11, Eif4ebp1, Chchd2, Mindy2, Tox4, Naa35, Ube2n, Prmt9, Epn2, Bin1, Atf5, Gucd1, 1700064H15Rik, Vps26c, Ca12, Ppp2r5b, Tbc1d17,
Tmem38b, Gm28036, Kif3b, Ctsh, Ccdc43, Dhrs11, Antxr2, Smim12, Exoc8, Ticam1, Kctd10, Mdc1, Fahd1, Spink10, Cfp, Eef2kmt, Rbsn, Tiparp, Plekha2, Kifc5b, Foxp4, Psmd6, Fmnl2, Zcchc9, Cenatac,
Ensa, Prdm10, Ifi35, Rab3il1, Suclg1, Mthfsd, Cib2, Preb, Miip, Chd4, Lin37, Mif, Ddx23, Dync1i2, Trmt2a, Lamtor5, Fam43a, Aldoc, Alas1, Pidd1, Gnl1, Nfatc2, Mfge8, Icmt, Dcaf7,
Ighmbp2, Actg1, Akap7, Tubgcp5, Etfrf1, Dgcr6, Ckap4, Fars2, Kcnab2, Fbh1, E030030I06Rik, Tex14, Nsdhl, Arnt, Lins1, Ulk2, Rnf34, Nt5dc1, Usp21, Arhgap10, Ttc5, Zfp82, Golga3, Cdk19, Grk5,
Tma7, Il4i1, Zfp277, Lrrc63, Heatr5b, Lias, Gm20532, Matr3, Tnrc18, Acvr1b, Bsdc1, Mex3d, Zswim8, Sgms1, Gins2, Ect2, Hbp1, Gdf1, Wipi2, Foxd2, Mia2, Gramd2b, Arhgef9, Sdha, Cdc34,
Ddx31, Ing5, Xylt2, Rnf144b, Hpgds, Arpin, Atic, Palld, Tsc22d2, Toe1, Cmtm3, Qdpr, Rps13, Mkrn1, Elmod2, Chac1, Lrp12, 9130008F23Rik, Cfap119, Psmc5, Cenpt, Med27, Rnft1, Ttc41, Elovl7,
Mrpl43, Arf5, Ppil1, Tfpt, Mast4, Lamtor2, Fam72a, Dnaaf10, Retreg2, Slc35f6, Endod1, Arsg, Prrg1, Tnfrsf22, Senp3, Hilpda, Irf1, Usp19, Banp, Pmepa1, Cstf2, Klrb1c, Mphosph8, Them4, Mrps7,
Zfp422, Mettl18, Cd14, Golt1b, Dars1, Ky, Cst3, Nhp2, Ska3, Pigw, Ikbip, Twf2, Cd33, Cdc42, Camta1, Pold4, Plxna2, Pals1, Cd302, Ppm1a, Cdc25b, Lgals3bp, Exosc8, Iffo2, Traf5,
Fbxo33, Srebf2, Shf, Zscan26, Ntrk1, Kri1, Gas7, Slc52a2, Wtap, Apbb1ip, Fkbp15, Cct4, Atl1, Supt6, Parp2, Bmp8a, Arl13b, Znrf2, Rspry1, Ubn2, Armc8, Espn, Yjefn3, Nid2, Btd,
Gk5, Rnf41, Ssu72, Ak3, Zfp692, Exoc6, Gbp9, Rabggtb, Arpc5l, Dnal1, Tspo, Dhx58, Syna, Lgals3, Slc35a2, Emc9, Gm10801, Herc4, Acads, Mafb, Naa30, Srrm1, Hnrnpf, Rnf181, Arid2,
Hic2, Pik3cg, Hopx, Trem2, Atp2a2, Ppm1f, Tnrc6b, Cops8, Chmp6, Cop1, Osgepl1, Epop, Pura, Ppt2, Stag1, Plxna3, Zfp106, Pstk, Pdcd2l, Scnm1, Mns1, Zfp748, Mcts1, Brat1, Mcmbp,
Rangrf, Col18a1, B3galt4, Maged1, Oip5, Gabbr1, Fam98b, Dtymk, Washc1, Aldh6a1, Tfr2, Lypla2, Elk1, Inpp4a, Skil, Zscan12, Ifi47, Sike1, Manbal, Aen, Meig1, H2bc14, Mycbp, Trip11, Plcb3,
Oxa1l, Gins1, Tifa, Zc3hav1, Glrx3, Gm42688, Per1, Kmt5c, Purb, Snx19, Zfp558, Pnrc1, Parp16, Pbld1, H2-DMb1, Pwp2, Frmd6, Mreg, Amacr, Zbtb35, Hdac5, Nphp3, Bcl2a1d, Pabir1, Lig4,
Cep85l, Dnttip2, Mplkip, Mospd3, Gcc1, Il27ra, Xpnpep1, Zfp760, Rab1a, Morn5, Ccnf, Copb2, Nrm, Brd1, Ncf1, Tstd2, Zfp3, Msrb1, Zfyve1, D630045J12Rik, Rnf111, Kif5b, Hoxb13, Spryd7, Phf19,
Eif4g2, Naip2, Dnajb12, Utp25, Epc2, Snapin, Rpap1, Sod2, Eif3f, Trmt10c, Il1rn, Rtraf, Plrg1, Chd6, Prdm2, Sesn2, Ankrd42, Tcea2, Senp8, Cenph, Usp9x, Zcchc4, Cytip, Gars1, Atat1,
Pdp1, Rab13, Lsm5, Mlkl, Smad3, Fcgr4, Chtop, Topbp1, Uqcrc2, Eif4b, Vsir, Msl2, Farsa, B3gnt2, Itpka, Lemd3, Rhd, Agfg1, Gm21981, Txndc12, Usp15, Kbtbd7, Tapbpl, Chrnb1, Gprc5c,
Xpo4, Scai, Rab14, Zfp213, Lpp, Ggnbp1, Fmc1, Csnk1g1, Trappc12, Zfp444, Nufip2, Ddx20, Ezr, Kremen1, Slc22a5, Pdcd2, Rrp8, Grpel2, Arsa, Pdzd11, Dgke, Stip1, Nelfe, Trim17, Smarcad1,
Wnt6, Dis3, Ankfy1, Rara, Trap1a, Extl3, Hyal3, Elovl1, H3c2, Myo1c, Zfp473, Pecam1, Xk, Commd8, Ifi30, Rrad, Psmc3ip, Akr7a5, Chac2, Tbkbp1, Ssrp1, Sptan1, Rpf2, Zfp27, Zmynd19,
Abcb10, Donson, Fam174a, Relt, Nap1l1, Dctd, Tube1, Iqgap2, Ssc5d, Ift122, Mrpl11, Cmtm4, Fbxl18, Tacc3, Wars1, Map4k4, Bcl7c, Il1r1, Cyb5a, Rfc3, Arhgef12, Naa60, Odad3, Recql5, Rtp4,
Sesn1, Gadd45g, Foxo1, Pop1, Plpp1, Lgalsl, Ptpn3, Clcc1, Rnf183, Fen1, Fis1, Bclaf1, Klhl28, Scfd1, Fiz1, Gnb1, Uggt1, Cox20, Ano7, Slc35d1, Bdp1, Slc14a1, Tmcc2, Xpr1, Tubb2a,
Wdfy1, Naa16, Gpx1, Sema6b, Ctnnb1, Samhd1, Htra1, Prune1, Ptk2b, Gadd45a, Sfxn5, Il10, Inpp5b, Nhlrc3, Tbc1d13, Trmt44, Sharpin, Nfyc, Ccar1, Mgat4b, Lig3, Cebpz, Sanbr, Ints10, Jmjd7,
Bdh1, Eri1, Cep20, Tmx4, Tnni2, Ppil2, Rnaseh1, Ptpn13, Olfml3, Eif2b4, Jkamp, Cmc2, Shb, Prag1, Ppfia1, Gss, Maco1, Cst7, Gna15, Maf1, Taok3, Timd2, Cep152, Nlrc4, Mix23,
Klf2, Timm29, Dnajb1, Ttc21a, Phf14, Mesd, Mrpl36, Zfand3, Smim29, Khdc4, Exd1, Dck, Vwa5a, Dock4, Nat10, Arhgap35, Mecp2, Mtmr9, Mtrex, Mroh6, Osbpl7, Oas1a, Zfp646, Asb15, Gpr180,
Tmie, Pop5, Brip1, Rpsa, Upf2, Snrpa1, Bambi, Cdk2ap2, Gon4l, Trappc3, Qser1, Trpm4, Zswim9, Hmgcs1, Inip, Pgbd1, Parp9, Zcchc24, Hic1, Rufy3, Ulbp1, Ly6k, Hat1, Haus1, Farp2,
Pstpip2, Pabpn1, Htatip2, Rreb1, Zfp84, Lin9, Hprt1, Snrpd3, Ddx18, Etfbkmt, Sppl2a, Rhob, Ndufb2, Zfp874b, Myl6, Akt1s1, Mcph1, Irf3, Prkar2b, Amigo3, Dstyk, Rbbp4, Itfg1, D16Ertd472e, Tbc1d10c,
Scyl2, Rnf168, Kazn, Ap1g1, Slc37a1, Ppp1r16a, Ndufb4, Plcg2, Fhip2a, Dennd1b, Iftap, Ndufaf1, Hcfc2, Tatdn2, Pold2, Dhx30, Cln8, Grsf1, Dnttip1, Plat, Irf8, Taf1, Ccdc71, Fas, Pi4k2a,
Fez2, Glud1, Atp6v1g1, Smim33, Fam98c, Tspyl1, Gjc1, Rwdd1, Sgsm3, Irs2, Erh, Ifit1bl1, Tubgcp2, Man2b1, Rpl36, Pxmp4, Stimate, Fcsk, Gm20708, Ttl, Alg6, Insig2, Ptpn6, Syngap1, Acot9,
Uqcrb, Chchd4, Pcid2, Trim21, Zbtb43, Ctdsp2, Egfl7, Fcrl1, Tecpr2, 4930523C07Rik, Ms4a6d, Tmem184c, Gin1, Traf6, Ikzf2, Abhd10, Cebpe, Slc39a7, Ldb1, Trpm2, Lsm14b, Josd1, Gtf3c3, Tmem161a, Me1,
Ptgr3, Hrh1, C3, Stat5b, Aplp2, Psen1, Elf2, Gm6034, Slco2b1, Elp3, Tagln2, Lrriq3, Pccb, Trim46, Pnpla2, Uck2, Ndufs4, Vps13d, Sec16a, Cnppd1, Pierce2, Vasp, Wasf1, Tubb2b, Mageb3,
Slc30a4, Fuca1, Rpl31, Rnf185, Syt11, Hif1a, Nckap1l, Chmp2b, Snx18, Ank, Rpl11, Ostf1, Tmem230, Nmd3, Ice1, Ap1s2, Airim, Tubgcp3, Dph5, Dcakd, Ndel1, Thap11, Icam2, Lonp1, Wbp11,
Ncaph, Cd40, Tmem161b, Dnajb14, Ell2, Mypop, Aimp1, Rpl23, Adgrv1, Slc25a46, Hnrnpa3, Kpna1, Mrs2, Yju2, Clec12a, Btf3l4, Timm10b, Fbxl6, Mtmr1, Pbrm1, Coq4, Morn2, Ltv1, H2bc18, Dcaf6,
Mob1a, Ankhd1, Slc2a1, Ubl3, Smc6, Nphp1, Zbed3, Rbm27, Psen2, Hbs1l, Cdk7, Arv1, Etv1, Nemp1, Tm2d1, Xpo5, Nup205, Slc31a1, Sh3pxd2b, Smarcd1, Wdr91, Dohh, Mtcp1, Ptprj, Zfp740,
Insr, Psph, Rp2, Psme1, Ccnd3, Patz1, Gk, Gstm1, Scaf11, Tbx15, Dhx32, Tmem106a, Msl3l2, Sphk2, Nucb1, Gstcd, Xlr3c, Ddx39b, Thyn1, Gsk3b, Syk, Epc1, Ppm1m, Mpv17, Cab39l,
Arl14ep, Hinfp, Pdpk1, Mapk6, Mia3, Vps35l, Nde1, Abcb4, Hmgxb4, Pebp1, Marchf8, Srrd, Maml2, Ranbp9, Mex3c, Clint1, Heatr1, Galns, Hmgb1, Pld4, Hspa9, Slc40a1, Sash1, Kctd20, Amn1,
Arhgef4, Hk2, Exog, Txnip, Ubxn11, Adcy9, Nbeal2, Cox7a2, Slc9a5, Rarg, Atg101, Gsta3, Slc61a1, Foxc2, Togaram1, Cables2, Tmem109, Ric1, Ehmt2, Cwc25, Efcab7, Slc35b1, Mxra8, Ppm1b, Ccdc88b,
Dnm1l, Dmxl2, Zfp383, Cdc45, Slc68a2, Kmt2e, Zmiz1, Mrpl20, Ice2, Dcph1, Ghitm, Pex11a, Adamts10, Ggact, Tmem132e, Zfp280d, Cox5a, Saysd1, Cd200r4, Fbxo47, Dynlt3, Cyb5d1, AI987944, Zfp592, Gm29427,
Zfp296, Ago3, Lxn, Ttc7, Ciz1, Slc25a22, Rpl6, Cnep1r1, Tmem79, Acer2, Olr1, Blm, Tyms, Golph3, B2m, Mrpl46, Man2a2, Fam91a1, Taldo1, Abhd11, Herpud2, Rps3, Micu1, Isg15, Rpl24,
Il15ra, Inpp5e, H2-Aa, Arl15, Zbtb39, Zfp119b, Rab24, Gpaa1, Ift74, Ankrd37, Ggcx, Cenpl, Cptp, Notch1, Cox16, Eml5, Abtb2, Ccl9, Zfp595, Vezt, Zfp790, Nectin2, Polr1e, Tcf25, Kazald1,
Pik3ap1, Tmem263, Ndufs3, Selenot, Rpl10a, Tra2b, Aqr, Mlf2, Nudt16l1, Taok1, Dusp4, Ndfip2, Cavin1, Zfp846, Scamp2, Slc25a32, Arl11, Otub1, Rsph3b, Alad, Rnf220, Agpat3, Acer3, Srsf10, Dnph1,
Clcn7, Cpsf4, Xrn2, Ergic3, Ints14, Timm13, Cdc42ep3, Rin3, Fus, Ppa2, Map2k2, Cdc42ep2, Eif4g3, Taf11, Ppox, Tram1, Phtf1, Nfxl1, Rgs2, Zfp120, Wdr41, Slc39a9, Ndor1, Zfp61, Gins4,
Nuak2, Foxj2, Txndc16, Cep89, Gtpbp6, Dvl3, Zfp426, Dnm2, Hsd11b2, Rcn1, Osbpl1a, Mmp9, Rbm4b, Ttyh3, Atp5f1d, Kif5c, Pde7b, Zfp280c, Ddx54, Ormdl3, Rnasel, Trmt6, Evl, Eif2s3y, Smdt1,
Prr5, Otulinl, Lrch4, Ift172, Kiss1r, Pomt1, Diaph1, Pgrmc2, Sacs, Abcc4, Fntb, Ccne1, Sptssa, Cbr1, Tuft1, Pcdh7, Sos2, Rps6kl1, Spc24, Fcho1, Serinc3, Spp1, Slc48a1, Snrnp200, Ufm1,
Tnk2, Glul, Pcm1, Tti2, Abcf1, Mga, Spata7, S100a4, Mettl8, Vps35, Ptpn18, Higd2a, Dmap1, Tubg2, Surf1, Nap1l4, Syne2, Eftud2, Ctsa, Tfg, Zcchc2, Polr1has, Kel, Macir, Arih1,
Cops7a, Zfp799, 4930524J08Rik, Gtf3a, 2310061I04Rik, Phlpp1, Rab3gap2, Ptrh2, 1810062G17Rik, Pdcd4, Smim1, Setd1b, Ppp4r3a, H2ac8, Ccnj, Slc29a1, Layn, Tsc22d1, Adgrg1, Nfic, Akt2, Ap4b1, Map3k8, Adrb2, Bend4,
Mpp3, Sart3, Prkaca, Stard9, Sbk1, Mgat2, Szrd1, Ndrg3, Pbx3, Dus3l, Acot13, Fam111a, Smpd4, Tent4a, Ehbp1l1, Kmt5a, Coro7, Aar2, Cyp51, Mrps18c, Fam227a, Spidr, Tia1, Mrps22, Unkl,
Arhgap18, Stat5a, Aarsd1, Gnb4, Polr2j, Cav2, Rbm12b1, Tmem216, Tlr4, Rrs1, Zfp945, Caap1, Cyp4f13, Slc13a3, Pdp2, Atxn7l3b, Rnf141, Btbd1, Pstpip1, Atpaf2, Vps4b, Pheta1, Ints9, Zmym3, Marf1,
Ccdc32, Prrc2b, Zfp51, Antkmt, Far1, Spa17, Gm27029, Ppp1r13b, Slc30a6, Med18, Syngr1, Nsun5, Adss1, Atp8b2, Tmt1a, Fip1l1, Ctns, Asrgl1, 4930404H24Rik, Seh1l, Ccdc88c, Wdr35, Tmigd1, S100a8, Tspan3,
Eipr1, AA474408, Slc49a3, Pate2, Tbc1d12, Stradb, Nradd, Wwp2, Coa8, Snn, Cnot7, BC024978, Slc2a4, C1ra, Oas3, Tcof1, Fads1, Nt5c3, H2-T22, Zfp524, Neu3, Mapt, Man1c1, Zfp763, Crocc,
Emsy, Taf1c, Hspa14, Got1, Tmem123, Eml6, Noazfp, Armc1, Tfec, Suv39h2, Actr1a, Srsf6, Nucb2, Peak1, C1d, C5ar1, Cfap126, Senp1, Adprm, Pax9, Faap24, Sema3g, Cby1, Kdm5b, Cyc1,
Tmem64, Cdk16, Kdm5c, Dph7, Cs, Capza2, Txnrd2, Slc39a10, Fkbp7, Pphln1, Tent4b, Irf7, Elf4, Mcrs1, Vamp1, Wrap53, Cdc37, Eefsec, Gypc, Emc8, Qsox1, Ppm1g, Uxt, Slc30a1, Snrnp27,
Hoatz, Nmbr, Hddc2, AW554918, Prpf19, Zbtb38, Idua, Gm3604, Clec4e, Abca3, Tango6, Inca1, Camk2d, Pigv, Rchy1, Sh3gl1, Angel1, Brcc3, Tex30, Zfp830, Il21r, Rab3ip, Il18rap, Zfp770, Atad5,
Eif3l, Rffl, Poc1a, Taco1, Rab3d, Sdc3, Hdac1, Btbd8, Phf6, Uros, Hdgf, Rmdn3, Myo1e, Mrnip, Copg2, Cox19, Lrsam1, Rev3l, Zbtb49, Cln3, Pkn1, Tmc3, Psmb9, Parl, Arhgap27,
Zfp65, Sdhb, Cul4b, Mrps12, Tdrd5, Fcer1g, Klhl24, Rce1, Atad3a, Cep97, Vps37b, Gtf3c2, C1galt1, Dcaf10, Prorp, Pgm2, Nfe2l1, Ccdc88a, Trex1, Samd1, Oas2, Ca13, Thap12, Traf1, Dhodh,
Cysltr1, Mdn1, Ap3d1, Rps3a1, Mogs, Chd8, Ints3, Hormad2, Ppp6c, Ccnh, Chd7, Slc9a1, Fbl, Ap3b1, Snx14, Ccdc167, Lrp6, Psme2, Sp1, Sh2d2a, Msh2, Prim2, Asf1b, Rnf214, Abhd14b,
Bend6, Tbp, Itpripl2, Twf1, Hnrnpa1, Acad8, Zbtb6, Slf1, Sgtb, Tmem198, Tysnd1, Khnyn, Tnip3, Slc25a20, Hells, Med10, Hk1, Hook2, Plcg1, Sypl1, Dynlrb1, Bicd1, Ubn1, Rptor, Cdv3,
Manea, Zfp408, Cyb5b, Xpnpep2, Rab35, Rc3h1, Clec4d, Rab11fip5, Rpl7, Camsap2, Higd1a, Nedd8, Cc2d1b, Zdhhc17, Wdr74, Myo5a, Vmp1, Crtc1, Oplah, Zfp318, Tmem184b, Rmdn1, Tnks2, Pmm1, E2f1,
Limk2, Irag2, Sik3, Gdpd5, Qrich1, Prkar2a, Bmal1, Hspa8, Zfp358, Oxnad1, Tnfsf4, Usp18, Rpl12, Crat, Tspan8, L3hypdh, Bckdhb, Hpn, Gm12353, Cxcr4, Snapc3, Mrps5, Herc1, Utp23, Ripk1,
Plcxd2, Phactr2, Prdm1, Trp53bp2, Eif4g1, Sprtn, Jade1, Dhx8, Gtpbp10, Il1rl2, Cadm1, Zfp326, Psmb4, 4930558K02Rik, Mvb12b, Srp68, Sh2d6, Hgf, Tmem63b, Pagr1a, Klhdc4, Slfn2, Hira, Bcl2l1, Mllt3,
Fchsd2, Gpatch2, Ddx49, Sf3a2, Cenpx, Bckdk, Fam89a, Ppp1r18, Plekha7, Btbd3, Rragc, Gsdmd, Polh, Srd5a1, Mier3, Cyb5r1, Rap1gap, Ncbp2, 1700001O22Rik, Marchf3, Golm1, Tle1, Ift46, Alkbh3, Sf3b4,
Nol10, Cd55, Psme4, Slc72a1, Ntpcr, Zbtb21, Ints1, Zfp40, Hivep1, Macroh2a1, Polr2e, Kdm7a, Rbpj, Tubgcp4, Ms4a7, Rab30, Ugdh, Mmp19, Psmb5, Tor4a, Tm9sf2, Gpr65, Evi5, Efhb, Rad54l2,
Spopl, Slc25a44, Dok2, Tmem179b, Sytl1, Il11ra1, Cep295, Pom121, Fastk, Plekhf1, Xndc1, Serf1, Ccne2, St6galnac3, Map2k6, Hsd3b7, Tgfa, Hcfc1r1, Akna, Bcl6, Tnrc6c, Cfap57, Msn, Slc22a23, Napg,
Bax, Zfp638, Btbd19, Slc35e2, Rnaset2b, Dhdds, Gmds, Fam110a, Fbxo3, Garre1, Dhx38, Calhm2, Trappc9, Foxj1, Pip5k1b, Selenop, Lmbrd1, Crtc3, Pld2, Fbxo5, Rps25, Ints12, Arpc2, Cbfa2t2, Odc1,
Wwc2, Eif4ebp2, Ibtk, Skp1, Tk2, Abca17, Rnf10, Cnst, Armcx2, Ift88, Hnrnpc, Ube2t, Cdc73, Ube4a, Gstp1, Dtl, Lrrfip1, Pycr3, Noc3l, Psmd11, Otud5, St3gal2, Snf8, Nol4l, Ly96,
Srrt, Krit1, Trf, Lin7c, Sec31a, Lair1, Gm9903, Mrps16, Eif3j2, Zfp764, Dcaf15, Sema4a, Grk3, Dram1, Gas2, Mthfd2l, Zfp174, Slc50a1, Gm49486, Cenpw, 9530068E07Rik, Rnf4, Slc26a11, Gpkow, Cdc123,
Arl6ip1, Rnf169, Poln, Cbx2, Foxk2, Mtor, Rabl3, Asap3, Ca9, Lyrm7, Fimp1, Arhgap24, Washc2, Akap10, Ywhaz, Axin2, Carm1, Nus1, Ddx43, A730061H03Rik, Ptpn2, Nanp, Cd86, Hmgxb3, Ccdc157,
Dhx34, 4933406P04Rik, Hras, H2ac18, Synj2, Srr, Mbd6, Fbxl4, Prelid3b, P2rx6, Ammecr1l, Smox, Slc25a53, Rhot1, Atf3, Kdm4c, Apoe, Mocs2, Ccdc138, St3gal3, Coro1c, Dnajb11, Nabp2, Ercc6l2, Kank2,
Zmynd11, Arhgap21, Gm11175, Mettl14, Hadha, Kif18a, Ccsap, Pin4, Fkbp3, Bclaf3, Zfp319, Spcs3, Cdiptos, Dcaf17, Gm6658, Aup1, Usp10, Taf8, Pla2g6, Lst1, Xrra1, Fam161a, Fnbp1l, Nop9, Ep300,
Mri1, Rpl30, Akt1, Zmym5, Ftl1, Plpp2, Klhl42, Inppl1, Trir, Slc25a1, Tab2, Stk40, Phf11b, Oas1c, Anxa1, Psmg2, Tmed5, Ylpm1, Chek1, Nkapl, Eif4e, Ktn1, Alg10, H2ac10, Caml,
Stil, Lnpep, Mrgbp, Vrk1, Trav13d-4, Psip1, Ebpl, Comt, Bub1b, Kmt2a, Cdca8, Emilin2, Eef1akmt4, Sptlc2, C130050O18Rik, Catsperd, Cdipt, Usp6nl, Setd6, Ralgapa2, Ppp2r5e, Pgd, Fbxo21, Mdh2, Unk,
Nif3l1, Vash2, Mob3a, Kras, Umad1, Knop1, Csde1, Prpf39, Rps6kc1, Ezh1, Wdr33, Hspa1l, Ube2h, Ccl6, Nucleolin, Atp9b, Pdk1, Creld2, Rnh1, Arl1, Atxn7l2, Polr2l, Angptl4, H2ax, Tardbp,
Casp8, Tubb5, Slc35f5, Zfp229, Ccdc122, Rpl27a, Tmem100, H2-Q7, Eif3i, Zfp975, Eif1ax, Pkd2l2, Rtel1, Optc, Brix1, Adgrg7, Nfkb2, Llgl2, Psmd14, Naip5, Lmbr1l, Entpd6, Ints2, Cited4, Zfp248,
Rgcc, Znrd2, Wdr7, Gps1, Phgdh, Il2rg, Gnl3l, Sgpp1, Wsb2, Lama5, Oser1, Sec24d, Dhx35, Grtp1, Mto1, Gpsm3, Xaf1, Crlf2, B9d2, Trip4, Hint3, Dpep2, Calm3, Clock, Iqsec2,
Ppp6r3, Tpgs1, Cry2, Ist1, Pex1, Uba3, Dap3, Slc30a3, Nras, Pik3r2, Mkln1, Cd300lf, Slc33a2, Twnk, Eif2ak1, Bltp1, Usb1, Zfp932, Bmi1, Prkx, Bank1, Tmem41a, Mt-Cyb, Vps72, Chka,
Nup93, Ephb6, Ppp1r9b, Chtf18, Kctd6, Brk1, Aurkb, Klhl26, Khk, Rbms2, Acod1, Polr3g, Kif11, Ercc2, Anapc15, Dusp11, Stk17b, Ulk1, Spcs2, Ube2o, Nfkbie, Dynlt4, Cdc14a, Mms22l, Ebp,
Pilrb2, Acap2, Fmo5, E4f1, Polr2h, Fchsd1, Chpt1, Epb41, Usp11, Wdr1, Rnf5, Zfp677, Hnrnpa2b1, Ift56, Rhbdd3, Aatf, Rubcnl, Ncapd2, Ptbp1, Naca, Dcun1d3, Lmtk2, Syngr2, Tgds, Srp72,
Bub3, Ubash3b, Zzz3, Cfap61, Gm9776, Tm2d2, Sugct, Moap1, Zbtb17, Ankrd12, Snip1, Trim16, Slc46a1, Myd88, Pik3r4, Naip6, 1500011B03Rik, Numb, Tmem223, Plpp6, Srcap, Hspd1, Ociad1, Wwox, Cd248,
Smg5, Slc12a2, Mrps33, Ifi27, 4933427D14Rik, Gdi1, Anapc10, Iqank1, Pcgf3, Yipf2, Zfp609, Phf12, Prkcsh, Zfp691, C1s1, Auh, Dcaf5, Pitrm1, Slc37a3, Ccna2, Ythdf1, Flii, Mpzl1, A930002H24Rik, Bltp3a,
Ddx27, Wbp4, Tirap, Atp5f1c, Slc38a10, Ap1s1, Ankrd24, Cpd, Pelp1, Elovl6, Ahi1, Glmn, Pomp, Bnip3l, Nadsyn1, Pald1, Nipsnap2, Slc25a51, U2af1l4, Nol8, Cabin1, Usp5, Sirt4, Fdx1, Fam241a,
Baz1a, Nup133, Alpl, Arhgap1, Ddx19b, Syp, Rnf43, Fhit, Nt5c3b, Mrpl38, Ddt, Retreg3, Trem1, Rfk, Cryl1, Spout1, Ubb, Cntrob, Uckl1, Rcsd1, Dctpp1, Pgp, Hsf1, Zfp729a, Adam17,
Sf3a3, Mdm2, Prelid1, Rcl1, Atp6v0a2, Ggta1, Kpna2, Mbd2, Zfp335, Arf6, Nek4, Slc19a1, Fam110b, Eef1b2, Ap4m1, Lgals8, Mtfp1, Gfm1, Atg2b, Mlh1, Plpbp, Slc25a18, Mxd4, Trim44, Ubxn4,
Myo9b, Pacs1, Pias2, E2f8, Zfp523, Mib2, Vps33b, Tnfrsf13b, Mlxip, Mctp1, Wrap73, Colgalt1, Eif5, Zpr1, Slc25a38, Fkbp11, Fam133b, Map4k2, Rps6ka3, Tepsin, Cyb5d2, Pdcl, Mmachc, Smg7, Mafg,
Sgo2, Adm2, Irak1, Lancl2, Rfx3, Srd5a3, Adhfe1, Etfb, 2700049A03Rik, Orc1, Gm28557, Kctd12, Uba7, Uba5, Taf5, Cyp27a1, Lima1, Hdc, Pofut4, Siral2, Washc5, Endov, Dolk, Rnf157, Rad1,
Pole, Rwdd3, Fam220a, Sec11c, Erlin1, Sirt2, Drc4, Eid2b, Fn3krp, Nhlrc1, Ercc5, Zfp709, Pnkp, Pik3r3, Sclt1, Plscr1, Kif17, Cggbp1, Dmxl1, Sumf1, Epb41l5, Sympk, Oxct1, Vps36, Atp8a1,
Map3k14, Prmt3, Pet117, Lap3, Parpbp, Dcps, Afg3l1, Dyrk3, Fblim1, Lysmd3, Cpped1, Rps29, Marcks, Dag1, Depdc1a, Isoc2b, Erg28, Trmt11, Rnps1, Defb30, Pdss2, Msh5, Lrrc59, Itgb1bp1, Rnf128,
Ing4, Cpt2, Msl3, Slc26a6, Bahd1, Kmt2d, Mtm1, Ndufb11, Gtf2h1, Dux, Ppp1r3d, Mkks, Eif2d, Cog6, Zfp764l1, Clk1, Pcna, Slpi, Mrps24, Cyld, Ccdc136, Dimt1, Smchd1, Dzip3, Slc4a7,
Tut4, Gata1, Cpne1, Zfp784, Cnot2, Nudt22, Hck, Psmd1, Adat1, Mrpl41, U2af1, Prkd2, Hgh1, Arfip2, Iqgap1, Vopp1, Rrp1b, Rad52, Slc25a5, Ttll4, Luc7l2, Mnt, Trappc11, Aftph, Fpgs,
Aldoa, Sltm, Sec62, Amd1, Fzr1, Pold1, Pcgf1, Nlrp3, Cep72, Muc1, Eif4a3, Mpi, Mtmr4, Dhx9, Sipa1l1, Pon3, Ccl12, Thoc2, Impdh2, Cd79b, Fbxl5, Cdc42bpb, Nudt1, Dgcr2, Kif21b,
Eif2ak3, Inafm2, Arfgef1, Arhgap4, Uqcc3, Aasdhppt, Pirb, Ribc1, Mettl27, Ap1g2, Mdfic, Ppp2r1a, Atp8b4, Chchd2l2, Gm19684, Capns1, Gskip, Timm8a1, Dusp7, Snx4, Mast2, G6pdx, Jmjd6, Nudt5, Pprc1,
Txndc5, Zfand2a, Ifnar1, Bysl, Ddx6, Pten, Gripap1, Peli1, Git2, Pitpnc1, Hyi, Elp5, Etf1, Mecr, Hint2, Fhl3, Kat6a, Gm11168, Slc33a1, Ptpn21, Mapkap1, Smarce1, Smyd4, Gatad2a, Tmem141,
Nkapd1, Gpatch2l, Ptafr, Irgm1, Scamp3, Exo1, Gm28778, Stx5a, Adrm1, Zfr2, Sra1, Asph, Ssbp2, Tsn, Adsl, Setmar, Stard13, Cep63, Cirsr, H2bc3, Cecr2, Phactr4, Med13, Ap5s1, Rnf146,
Bmpr1a, Arhgdib, Impdh1, Asb8, Fank1, Naglu, Nectin1, Tcirg1, Neu1, Mapk1ip1, Ccdc146, Trappc6a, Rdh12, Als2, Osm, Aifm2, Clip2, Tdg, S100a2, Nptn, Crygn, Gpsm2, Nrf1, Itfg2, Ewsr1,
Abca5, Jmy, Zfp959, Alkbh5, Camkmt, Mrpl42, Nsun4, Evi2b, Vdac2, Sephs1, Zmym1, Tmem217, Dhx40, Snx7, Rpl22l1, Haus4, Cenpa, Zfp553, Nacc2, Dhps, Uba2, Zdhhc8, Rbm22, Spdye4b, Pla2g15,
Fbxo22, Cntrl, Nfs1, Zfp101, Ccdc59, Inafm1, Maml1, Rpl37a, S100a11, Fan1, Rnf135, Fndc3b, Pigs, Plxnc1, Snx3, Arhgap45, Romo1, Csf2rb2, Hdac6, Reep6, Tob2, Nedd4l, Ncor2, Vipas39, Cyb5r4,
Atxn7l3, Tomm34, Furin, Zfp566, Snrpb2, Tcp11l2, Acbd7, Park7, Sco1, Mrps2, Sp3, Hadh, Dph3, Sack1d, Tpst2, Tceal9, Mcm8, B4galt3, Dennd2c, Ebi3, Hcfc1, Stx11, Trim62, Cnpy2, Tax1bp3,
Gpnmb, Cttn, Timm23, Hnrnpr, Filip1l, Psma2, Slc39a14, Actr1b, Tmtc3, Prpf40b, Hjurp, Klhdc2, Zscan29, Samm50, Rps15a, Pgk1, Pwwp3b, Slc22a3, Dnajc25, Rprd1b, Smg9, Ncoa1, Arf4, Msto1, Tbc1d19,
Myo19, Ncoa4, Mtfr1, Rnf170, Ndufaf6, Slc25a30, Ints5, Mrrf, Tle4, Ndufs6, Rfwd3, Zcwpw1, Nherf1, Psmb8, Rnf11, Tpm1, Suz12, Cdan1, Pja1, Slc16a10, Sumo1, Thoc3, Nceh1, Vac14, Lrif1,
Aldh16a1, Gm20479, Rab29, Elp1, Tmem9, Slc25a4, Mfsd6, Tada2b, Ahsa1, Glrx5, Trpm1, Exoc2, Kdelr3, Lrrc27, Akr1b10, Lats1, Polg, Ntng2, Cep76, Tnfrsf17, Vps33a, Ybx2, Pcf11, Gm10718, Rsf1,
Dtwd1, Dda1, Tango2, Plod1, Erp29, Tnks, Slc60a2b, Mipep, Sec24a, Mtpn, Rcor1, Rhbdf2, Socs7, Arhgap15, Lnx2, Igtp, Sin3b, Rnf8, Pdik1l, Tmem41b, Ptch1, Dad1, Gmnn, Snap47, Tmem140,
Schip1, Tcerg1, Mims2, Prickle4, Atp6ap1, Sdccag8, Trpc1, Cops2, Eif3g, Metap1, Ghdc, Mfsd11, Rps18, Ctsd, Cep162, Abcd1, Clcn5, Gm28043, Dennd10, Uso1, Lcorl, Zhx3, Tmem18, Pepd, Ankrd52,
Adamts13, Coa3, Disp2, AI854703, Gadd45b, Mapk9, Ctse, Aurka, Oscp1, Itga4, Zfp995, Dsel, Ptcd2, Ubald2, Pced1a, Actr5, Tor1aip2, Sema7a, Ncf4, Commd10, Prr11, Mrps30, Smurf2, Crlf3, Uty,
Rnf40, Snx15, Tfcp2, Mfap1a, Pkd1, Lrrc66, Usp2, Trnau1ap, Glb1l, Tspan13, Calr3, Dnaja3, Rsbn1l, Gdi2, Tk1, Tjap1, Tmf1, Mrtfa, Mcemp1, Nkiras1, Dock5, Frrs1, Ubac1, Hap1, Apex2,
Tigar, Lrmda, Fam229b, Xpa, Ddias, Specc1l, Alkbh6, Npcd, Cacnb1, Lrpprc, Rpl18, Itm2b, Pisd, Stau2, Cwc15, Pycr2, Dkc1, Thap2, Gpatch1, Cdr2l, Zgpat, 2410002F23Rik, Casp9, Selenbp1, Eeig2,
Picalm, Cd300c2, Wdr5b, Fbxo45, Tigd5, Igsf9, Uqcc4, Pex16, Cyp2u1, Hs6st1, Pou2f2, Ndufaf7, Cep68, Ctrc, Psmc4, Cdk8, Tvp23b, Ilk, Plau, Zbtb7a, Acadm, Ly6d, Peli3, Pcyt1a, Acsl1,
D3Ertd751e, Cdk20, Racgap1, Stxbp1, Rad51, Wdr53, Clhc1, Rsbn1, Hsd17b12, Zc3h13, Rab10, Osbpl8, Fam90a1b, Cryzl1, Dnajc6, Lrguk, Atp23, Smu1, Acaa1a, Slc6a12, Slc22a21, Slc11a1, Ehmt1, Prkn, Arrdc1,
Ubqln4, Nfkbiz, Zbtb7b, 4933430I17Rik, Zfp90, Zfp708, Larp4b, Dennd1c, C1qa, Atosb, Kansl1l, Ndufa7, Gpbp1, Nacc1, Xpo1, Rnf166, Clta, Actr10, Vps53, Vamp4, Acsl3, Kcnk10, Gpr137b, Cdk14, Pigx,
H2-Eb1, Pcp4l1, Sys1, Zfp956, Rbmx2, Serpinb12, Syvn1, Cyp4v3, Tada1, A430033K04Rik, Calu, Rpe, Tnfsfm13, Tmem177, Ran, Fkbp14, Dcp1b, Spag9, Cox6a1, Epm2aip1, Tmtc4, Tmx3, Mettl15, Gm16253, H2-T24,
Ccnyl1, Dynlrb2, Zfp182, Golgb1, Tuba1b, Cox15, Cryzl2, Tet3, Frg1, Fam120c, Gtf3c5, Pot1b, Chst14, Fam219b, Ndufab1, Vnn3, Fut8, Ddx25, Inhbe, Ppp2r5a, Tmem192, Srsf9, Irak4, Casp2, Ppp1r12a,
Tigd3, Gtf2e2, Sdr42e1, Dtd2, Ercc3, Cul4a, Nek7, Plekhh3, Cysrt1, Uqcr10, Gps2, Hexa, Mre11a, B4galt1, Dpm2, Pycr1, Fbxo11, Mocos, Lix1, Dctn4, Knl1, Mybl2, Ppp2r2a, Zfp266, Cdc6,
Cbarp, Tbc1d7, Atrip, Ppp3r1, Cdk5rap1, Atp1a1, Ttc14, Zfp821, Tmc8, Slc35a5, Zfp395, Kitl, Tceal8, Tsen34, Stxbp3, Entr1, Cwf19l1, Tmem169, Hmbox1, Tubb6, Noa1, Spg11, Hyls1, Slc39a13, Ugt1a1,
Lilra6, Dpf3, Pyroxd2, Mcm7, Clk2, Txlna, Ttc13, Brms1, Pik3r6, Dap, Yod1, Ilf3, Rps6kb1, Thra, Usp42, Tex9, Il1rap, Ppie, Tbcel, Hibch, Pigq, Ufsp1, Pi4kb, Vcf2, Kdelr2,
Rad50, Slc15a4, Nlrp10, Alg13, Ube2d1, Tap1, Kif18b, Rbmxl1, Gm5475, Tha1, Hacd2, Osgep, Clasp1, Tbc1d4, Rrp7a, Mcm2, A830005F24Rik, Sars1, Bcl2, Psmc1, Arglu1, Dbf4, Chchd6, Abce1, Cers6,
Gm10961, Ovca2, Pgam5, Arl4d, Ier3ip1, Taf7, Tnfrsf1b, Urb1, Kdm5a, Hmces, Ddost, Cert1, Alg5, Naaa, Garem1, Tnfrsf14, Zmym2, Safb, Cndp2, Mtg1, Med19, Arpc4, Ubac2, Slc25a26, Cbl,
Dok1, Erlec1, Apba3, Tmub2, Rexo5, Wdr38, N4bp1, Bcl2l2, Jarid2, Clec2d, Trim11, Bloc1s1, Hyal2, Fkbp1a, Slc25a25, Polr1g, Ap4e1, Ccdc38, Usp37, Cisd2, Pla2g12a, Klhl12, Svil, Cep57l1, Rabgap1,
1810024B03Rik, Vti1b, Nedd9, Emc6, Ifi27l2a, Sh3glb2, Gtf3c1, Upf3a, Bri3, Rhog, Cacul1, Man1a, Ramac, Dus1l, Sec61a1, Sp4, Arrdc2, Glrx, Qrsl1, Uqcc6, Gfpt2, Suox, Mboat2, Gm20449, Atox1,
Wdfy3, Nagpa, Tapbp, Tmco1, Ticam2, Bud13, Chfr, Nop58, Fzd7, Dedd, Fem1a, Rrm2, R3hdm2, Cfap52, Tes, Aph1a, Rdm1, 2010109A12Rik, Dusp10, Tubg1, Metrn, Hhex, Fgd6, Pick1, Spata2l,
Spic, Ddx39a, Gar1, Mettl2, Pam, Hdac8, Mlx, Entpd1, Pus10, Gpd2, Zfp688, Pigc, Mef2a, Rgmb, Zfp940, Zfp1006, Ppp2r5d, Pdia3, Kpna4, Hnrnpa0, Utp4, Atp6v1c1, Ninj1, Tmbim4, Vapa,
Cnnm2, Fbf1, Txn1, Anapc11, Rabggta, Gm10840, Ctnnd1, Fuca2, Rmnd1, Marco, Hemk1, Klhl36, Gtse1, Selenoh, Gm20441, Klhdc3, Abtb1, Asxl2, Dennd6a, Tnfrsf13c, Nipbl, Klhl8, Bcas3, Polq, Kmt2b,
Pnpla6, Ippk, Mrps17, Comtd1, Sdhaf2, Wls, Chaf1a, Cd180, Gatm, Prkar1a, Phb2, Ecel1, Efemp2, Unc93b1, Eif4a1, Fbxo44, Tyw2, Snupn, Coil, Ypel3, Fbxl14, Nrros, Snx20, Cd68, Cog4,
Anapc5, Ntan1, Srpk1, Ehbp1, Fam222b, Arfgap1, Tcta, Thap3, Mtnd1, Grhl1, Plscr4, Ccdc107, Scarb2, Gm10643, Sipa1, Strip2, Srgn, P3h1, Gtf2f2, Ydjc, Cenps, Pcdhb16, Klc2, Marchf6, Mysm1,
Atp6ap2, Ptk2, Kdm2b, Tent5a, Mad2l1, Ccdc171, Zfp935, Zfand5, Spdl1, Pms2, Sdf2l1, Npat, Stc2, Prpf18, Tmem175, Gm10384, Ddx19a, Rps6, Sun2, Itgam, Apip, Nifk, Arhgap17, Lamtor4, Zbed6,
Rsph3a, Fam114a2, Gda, Syngr4, Tchp, Nelfcd, Rbl1, Gm10190, Etfdh, Maff, Bach1, Ctnnbl1, Urgcp, Mccc1, Stxbp4, Polr3h, Dffb, Zfp85, Kbtbd6, Lonp2, Gale, Exo5, Themis2, Armc7, Ccdc12,
Wdr26, Fancb, Ece1, Ube2a, Plxdc2, Tmem154, Rfx5, Chmp7, Itprip, St7l, Mocs1, Tmem120a, Wdr46, Slc39a3, Pfkfb2, Slc41a2, Polg2, Galnt2, Kansl3, Zfp747, Pank4, Prdm9, Ldlrad3, Fgfr2, Wfdc17,
Eef1e1, Srsf4, Stoml2, Mycl, Pls3, Sgpl1, Acin1, Fam117a, Btaf1, Gcfc2, Paox, Tnni3, Sfpq, Stk35, Setd3, Cd48, Stk3, Il10rb, Arhgap25, Dnajc3, Derpc, Slc67a1, Ranbp6, Cnp, Ccdc73,
Cpeb2, Zwint, Dmac2, Clec4a3, Zfp933, Golga2, Rps26, Timm44, Uqcc2, Ints13, Gm21992, Bhlhe40, Tmem38a, Slc39a8, Dvl2, Slc68a1, Ubqln2, Snrpc, Pcbd2, Srp14, Rbm4, Fech, Golga5, Itgb5, Csnk2a1,
Ccdc34, Plcb4, Adarb1, Igfbp4, Pinlyp, Camp, Ccdc92, Zfp668, Yipf5, Tsga10, Ppp1r15a, G430095P16Rik, Neil1, Naa80, Pogk, Mindy1, Btbd6, Ocel1, Slc5a3, Xpc, Mbtps2, Gm5617, Cd320, Tomm20, Shcbp1l,
Zfp273, Nhlrc2, Bscl2, Smyd2, Dffa, Ccdc124, Eif2a, Ttc3, Fut7, Grwd1, Oxr1, Nat8f1, Metrnl, Ahctf1, Trio, Stam2, Rtca, Pikfyve, Wdhd1, Zfp180, Lrr1, Rap1a, Zfp867, Mrpl21, Jmjd8,
Coq9, Slc35b3, Sgk1, Dctn3, Rpl13a, Kat2a, Rassf1, Zfp455, Pgap3, Surf2, Mapk3, Acvr1, Bloc1s4, Gm10715, Tma16, Gnb1l, Larp4, Cyb561d1, Ssc4d, Usf1, Mospd1, Vma21, Zdhhc14, Ppp4r1, Lca5,
Nr2f1, Zfp949, Nfe2l2, Dguok, Ulk4, Hnrnph3, Zfyve21, Tmem205, Pih1d2, Zfp146, Cds2, Rnd3, Slc38a1, Tmem45a, Mkrn2, Sde2, Pcca, Dnajc7, St8sia4, Aldh3b1, Zfp637, Ap2m1, Gm26938, Jmjd4, Wdr81,
Arhgef37, Fuom, Usp31, Dlgap4, Espl1, Pgls, Arid1b, Pfkfb3, Coq8b, Fbxw10, Troap, Rnf215, Mrpl12, B4gat1, Sap30l, Csrnp1, Abcg2, Sh2b3, Fam222a, Ccdc66, Speg, Adpgk, Gpam, Sfmbt1, Ahnak,
Wdr83os, Tmem8b, Sod1, Zfp623, Abhd2, Mtmr12, Eif3m, Aicda, Extl2, Zfp36l1, Dld, Dcaf1, Llph, Tbc1d20, Tanc1, Rad51c, Gosr2, Hyou1, Zfpl1, Dot1l, Mmgt1, Nup155, Vamp2, H2bc12, Dglucy,
Eif3d, Abcd2, Trim3, Ubl5, Mindy4, Chmp4b, Mcub, Lipa, Zfp696, Galnt10, Fadd, Saxo2, Aox1, Ube2b, Bid, Arl4a, Nt5c2, Zc3h7a, Herpud1, Eloa, Ufl1, Churc1, Zbtb18, Slu7, Rnaseh2c,
Sema6c, Cd274, B4galnt1, Usp33, Ercc4, Wwp1, Strn4, Mnmip1, Pttg1, Syap1, N4bp2l2, Thap4, Atp11b, Bcdin3d, Pknox2, Zfp354c, Erp44, Bora, H2ac25, Lrrc24, Wdr54, Ppp1r14b, Mtmr10, Ctcf, Eea1,
Dlg4, Mterf4, Prdx3, Inka2, Atrn, Cript, Nxt1, Eif3a, Selenok, Vgll4, Ipo11, Ptges3l, Guf1, Mideas, Prodh, Arcn1, Mlec, Psmd3, Hs1bp3, Cisd3, Czib, Cfap97, Pa2g4, Inpp5k, Gcc2,
Oas1b, Zrsr2-ps1, Eral1, Nt5dc3, Zkscan5, Rbms1, Slc7a7, Sntb2, Nr6a1, Dapp1, Sdad1, Clybl, Scimp, Slc35a4, Zbtb3, Mfhas1, Csf3, Zmynd15, Pam16, Elk3, Rgs19, Msi2, Bcl2a1b, Siglecg, Fam120b,
Mex3b, Coq10b, Lck, L2hgdh, Zfp865, Fyco1, Svbp, Opa3, Sec22b, F8a, Anxa3, Lpin1, Ehd4, Ier5, Mgst1, Katnal1, Pno1, Il6ra, Kdg4, Zfp839, Pdap1, Fgfr3, D8Ertd738e, Sf3b2, Cox10,
Fanci, Gpi1, Zzef1, Kat8, Ttf1, Rnf113a1, Slc12a7, Rabgap1l, Trmt112, Adra1a, Macrod2, Lrrc8d, Zfp362, Arhgef10, Smg6, Agbl3, Dstn, Zfp58, Kansl1, Mrpl9, Plekho1, Kdm1b, Slain1, Cops6, Plxnb3
